# Chromophobe renal cell carcinoma ORPHA:319303

Organism: Homo sapiens
Source: Enrichr library Orphanet Augmented 2021
Set type: genes associated with a disease
Resource: http://www.orphadata.org/

Genes (101):
NR0B2, MUC13, ISX, PRODH2, F2, GJB1, NR5A2, SGK2, HNF4G, UGT2A3, SLC7A9, SLC3A1, ABCG5, LRRC31, MOGAT2, DNAJC22, PRAP1, HNF4A, AMBP, CDH17, GUCA2B, USH1C, NR1I2, FUT6, CDHR2,
ALB, GC, TTR, ANKS4B, EXOC3L4, HNF1B, SERPINA6, FABP1, TM4SF4, APOH, IHH, UGT2B10, SMLR1, FGG, F11, ENPP7, SLC17A4, UGT1A9, EPS8L3, UGT2B15, CREB3L3, C8A, SLC2A2, PLA2G12B, SLC17A2,
CDHR5, OTC, FGB, A1CF, KNG1, SPINK1, FGA, AHSG, GCNT3, MIA2, LGALS4, SLC39A5, CYP3A4, CLRN3, TM4SF5, UGT2B7, NR1H4, CLDN2, CYP2B6, HNF1A, FOXA3, SLC17A1, APOB, ANXA13, ALDOB,
CPN1, ABCG8, APOC3, SERPINA7, HMGCS2, CCL15, GBA3, FOXA2, HGD, TRIM15, KIF12, APOA4, ARSL, SULT2A1, RNF186, DDC, PCK1, NPC1L1, SERPINA4, C3orf85, TMEM82, AGXT, VIL1, HABP2, ABCC6,
GPX2
